GO term: thiosulfate-cyanide sulfurtransferase activity
Species: Drosophila melanogaster
Database: Gene Ontology annotations
Description: Catalysis of the reaction: thiosulfate + hydrogen cyanide = thiocyanate + sulfite + 2 H+.
Identifier: GO:0004792
Parent terms: is a sulfurtransferase activity
Aspect: molecular function
Evidence codes: IBA biological aspect of ancestor; IEA electronic annotation

Genes annotated directly (2):
- CG12279 (uncharacterized protein): enables, IEA
- Uba4 (Ubiquitin-like activating enzyme 4): enables, IBA
